microRNA set: muscle cell fate determination (GO:0007521)
Species: Homo sapiens
Database: miEAA, GO Annotations indirect mature

microRNAs (37):
- hsa-miR-548ah-3p
- hsa-miR-744-5p
- hsa-miR-6810-5p
- hsa-miR-548ae-3p
- hsa-miR-548j-3p
- hsa-miR-6852-5p
- hsa-miR-4667-5p
- hsa-miR-8089
- hsa-miR-548aj-3p
- hsa-miR-4446-5p
- hsa-miR-21-5p
- hsa-miR-4652-5p
- hsa-miR-548am-3p
- hsa-miR-4292
- hsa-miR-214-3p
- hsa-miR-6791-5p
- hsa-let-7b-5p
- hsa-miR-548aq-3p
- hsa-miR-124-3p
- hsa-miR-6826-3p
- hsa-miR-3144-5p
- hsa-miR-6810-3p
- hsa-miR-6801-3p
- hsa-miR-7844-5p
- hsa-miR-3679-3p
- hsa-miR-26b-5p
- hsa-miR-331-3p
- hsa-miR-92a-3p
- hsa-miR-4700-5p
- hsa-miR-4668-5p
- hsa-let-7c-5p
- hsa-miR-135b-5p
- hsa-miR-499a-3p
- hsa-miR-223-3p
- hsa-miR-3191-3p
- hsa-miR-23a-3p
- hsa-miR-548x-3p
